Organism: Homo sapiens
Source: Harmonizome dataset PFOCR Pathway Figure Associations 2024
Set type: pathway
Association: protein-pathway associations extracted from figures in published literature
Measurement: association by literature curation

Genes (9):
- FRS2 (fibroblast growth factor receptor substrate 2)
- DOK4 (docking protein 4)
- GRB10 (growth factor receptor bound protein 10)
- GRB2 (growth factor receptor bound protein 2)
- GRB7 (growth factor receptor bound protein 7)
- DOK5 (docking protein 5)
- STAT3 (signal transducer and activator of transcription 3)
- SHANK3 (SH3 and multiple ankyrin repeat domains 3)
- SRC (SRC proto-oncogene, non-receptor tyrosine kinase)

Gene list: PMC3112527__F3
Summary of the signaling pathway mediated by RET (Pathway Figure Optical Character Recognition, )
Study: PMC3112527
Link: https://pfocr.wikipathways.org/figures/PMC3112527__F3.html
